# UGGUGAG

Organism: Homo sapiens
Source: miEAA, miRBase Seed family mature

microRNAs (1):
hsa-miR-7855-5p
